MASS Syndrome
Rattus norvegicus, Rat Genome Database disease ontology annotations

Identifier: DOID:9007706
Synonyms: Mass phenotype; OCTD; Overlap connective tissue disease
Parent terms: is a myopia; is a syndrome; is a skin disease; is a mitral valve prolapse
Evidence codes: ISO sequence orthology

Genes annotated directly (2):
- Col2a1 (collagen type II alpha 1 chain): ISO from ClinVar PMID:25741868
- Fbn1 (fibrillin 1): ISO from CTD; ISO from OMIM; ISO from ClinVar PMID:10464652
